Organism: Homo sapiens
Source: TFLink, small-scale evidence

Targets (2):
- CDH1 (cadherin 1): inferred by curator [TRRUST]; PMID 29087512, 20714342
- FZR1 (fizzy and cell division cycle 20 related 1): inferred by curator [TRRUST]; PMID 29087512, 20714342

Transcription factor: RBBP7 (RB binding protein 7, chromatin remodeling factor)
